Tropomyosin receptor kinase (Trk)
Therapeutic Target Database, clinical trial target



Drugs by highest clinical status
Phase 2: AB-106
